# WAY-325463

Organism: Homo sapiens
Source: Probes & Drugs

Targets (7):
- SMN1 (survival of motor neuron 1, telomeric): biochemical pActivity 5.75
- FTL (ferritin light chain): biochemical pActivity 4.7
- KMT2A (lysine methyltransferase 2A): biochemical pActivity 5.1
- RAB9A (RAB9A, member RAS oncogene family): biochemical pActivity 6.55
- ALDH1A1 (aldehyde dehydrogenase 1 family member A1): biochemical pActivity 4.45
- NPC1 (NPC intracellular cholesterol transporter 1): biochemical pActivity 6.5
- MEN1 (menin 1): biochemical pActivity 5.1
